Organism: Rattus norvegicus
Source: miEAA, miRWalk Pathways mature

microRNAs (13):
rno-miR-208a-3p, rno-miR-30e-5p, rno-miR-384-5p, rno-miR-30c-5p, rno-miR-30b-5p, rno-miR-21-5p, rno-let-7a-5p, rno-miR-24-3p, rno-miR-30a-5p, rno-miR-18a-5p, rno-miR-30d-5p, rno-miR-494-3p, rno-miR-132-3p

microRNA set: P04398 p53 pathway feedback loops 2
